Organism: Gallus gallus
Source: Gene Ontology annotations
Aspect: molecular function
Evidence codes: IBA biological aspect of ancestor; IEA electronic annotation

Genes annotated directly (2):
- DBH: enables, IEA; IBA
- MOXD1 (monooxygenase DBH like 1): enables, IEA

GO term: dopamine beta-monooxygenase activity
Catalysis of the reaction: L-ascorbate + dopamine + O2 = (R)-noradrenaline + dehydroascorbate + H2O.
Identifier: GO:0004500
Synonyms: dopamine b-hydroxylase activity
Parent terms: is a oxidoreductase activity, acting on paired donors, with incorporation or reduction of molecular oxygen, reduced ascorbate as one donor, and incorporation of one atom of oxygen
